PMC10269832-spectrum.04292-22-s0001.pdf-6-XBP1 XBP1
Homo sapiens, Enrichr library Rummagene transcription factors

Study: PMC10269832
Set type: gene sets mined from supplementary tables of open-access papers
Resource: https://rummagene.com/

Genes (53):
B4GALT5, BACH1, CAPZA1, CASP4, CASP5, CHD1, COPB1, CSF3R, EIF3L, ELOVL5, FAM107B, GDI2, H3-3A, H3-5, H4C1, H4C11, H4C12, H4C13, H4C14, H4C15, H4C16, H4C2, H4C3, H4C4, H4C5,
H4C6, H4C8, H4C9, HSP90AA1, HSP90AA4P, IFITM2, IFITM3, LYST, MNDA, MSN, PELI1, PYHIN1, RANBP2, RPL11, RPL35A, RPL7A, RPLP1, RPS10, RPS13, RPS15A, RPS27, RPS3, RPS7, SORL1, STK17B,
TNFSF10, UBB, VPS13C
